Disease: autosomal dominant intellectual developmental disorder 60 with seizures
Species: Rattus norvegicus
Database: Rat Genome Database disease ontology annotations
Description: An autosomal dominant intellectual developmental disorder characterized by global developmental delay apparent in infancy, followed by onset of seizures in the first years of life that has material basis in heterozygous mutation in the AP2M1 gene on chromosome 3q27.
Identifier: DOID:0061050
Synonyms: autosomal dominant intellectual developmental disorder 60; autosomal dominant mental retardation 60; autosomal dominant mental retardation 60 with seizures; intellectual developmental disorder 60 with seizures; MRD60
Parent terms: is a autosomal dominant intellectual developmental disorder; is a epilepsy
Evidence codes: ISO sequence orthology

Genes annotated directly (2):
- Pip5k1a (phosphatidylinositol-4-phosphate 5-kinase, type 1, alpha): ISO from ClinVar PMID:25741868
- Ap2m1 (adaptor related protein complex 2 subunit mu 1): ISO from OMIM; ISO from ClinVar PMID:17576681
